# MAP kinase kinase activity

Organism: Bos taurus
Source: Gene Ontology annotations
Aspect: molecular function
Evidence codes: IBA biological aspect of ancestor; IEA electronic annotation

Catalysis of the concomitant phosphorylation of threonine (T) and tyrosine (Y) residues in a T-X-Y motif in the activation loop of a MAP kinase (MAPK) substrate.

Genes annotated directly (1):
- MAP2K6 (mitogen-activated protein kinase kinase 6): enables, IEA; IBA

Genes annotated directly: enables, IEA (7):
- MAP2K4 (mitogen-activated protein kinase kinase 4)
- MAP2K3 (mitogen-activated protein kinase kinase 3)
- MAP2K7 (mitogen-activated protein kinase kinase 7)
- MAP2K1 (mitogen-activated protein kinase kinase 1)
- MAP2K5 (mitogen-activated protein kinase kinase 5)
- LOC101905399 (dual specificity mitogen-activated protein kinase kinase 1-like)
- MAP2K2 (mitogen-activated protein kinase kinase 2)

Identifier: GO:0004708
Synonyms: ERK activator kinase activity; MAPK activator activity; MAPKK activity
Parent terms: is a protein serine/threonine/tyrosine kinase activity
